Organism: Drosophila melanogaster
Source: Alliance of Genome Resources disease annotations
Evidence codes: IEA electronic annotation

Associated genes (1):
- IKKbeta (I-kappaB kinase beta): implicated via orthology, IEA based on IKBKB (Hsa)

Disease: immunodeficiency 15B
A severe combined immunodeficiency characterized by onset in infancy of life-threatening bacterial, fungal, and viral infections, failure to thrive, impaired differentiation and activation of immune cells, and hypo- or agammaglobulinemia but relatively normal B and T cell numbers that has material basis in homozygous or compound heterozygous mutation in the IKBKB gene on chromosome 8p11.21.
Identifier: DOID:0111959
Synonyms: IMD15B; SEVERE COMBINED IMMUNODEFICIENCY DUE TO IKK2 DEFICIENCY
Parent terms: is a autosomal recessive disease; is a severe combined immunodeficiency; is a IMMUNODEFICIENCY 15
